Organism: Homo sapiens
Source: miEAA, miRWalk Organs mature

microRNAs (2):
- hsa-miR-155-5p
- hsa-miR-199a-5p

microRNA set: Kupffer Cells
